# degenerative disc disease

Organism: Xenopus laevis
Source: Alliance of Genome Resources disease annotations
Evidence codes: IEA electronic annotation

A bone deterioration disease that has material basis in gradual dehydration and tears located in intervertebral disc.

Associated genes (22):
- aspn.L (asporin L homeolog): implicated via orthology, IEA based on ASPN (Hsa) | marker via orthology, IEA based on ASPN (Hsa)
- aspn.S (asporin S homeolog): implicated via orthology, IEA based on ASPN (Hsa) | marker via orthology, IEA based on ASPN (Hsa)
- bdnf.L (brain-derived neurotrophic factor L homeolog): marker via orthology, IEA based on BDNF (Hsa)
- bdnf.S (brain-derived neurotrophic factor S homeolog): marker via orthology, IEA based on BDNF (Hsa)
- cilp.L (cartilage intermediate layer protein L homeolog): implicated via orthology, IEA based on CILP (Hsa)
- cilp.S (cartilage intermediate layer protein S homeolog): implicated via orthology, IEA based on CILP (Hsa)
- col1a1.L (collagen, type I, alpha 1 L homeolog): implicated via orthology, IEA based on COL1A1 (Hsa)
- col1a1.S (collagen, type I, alpha 1 S homeolog): implicated via orthology, IEA based on COL1A1 (Hsa)
- col9a3.L (collagen, type IX, alpha 3 L homeolog): implicated via orthology, IEA based on COL9A3 (Hsa)
- col9a3.S (collagen, type IX, alpha 3 S homeolog): implicated via orthology, IEA based on COL9A3 (Hsa)
- elavl1.L (ELAV like RNA binding protein 1 L homeolog): marker via orthology, IEA based on ELAVL1 (Hsa)
- elavl1.S (ELAV like RNA binding protein 1 S homeolog): marker via orthology, IEA based on ELAVL1 (Hsa)
- gdnf.L (glial cell derived neurotrophic factor L homeolog): marker via orthology, IEA based on GDNF (Hsa)
- gdnf.S (glial cell derived neurotrophic factor S homeolog): marker via orthology, IEA based on GDNF (Hsa)
- gsk3b.L (glycogen synthase kinase 3 beta L homeolog): marker via orthology, IEA based on GSK3B (Hsa)
- gsk3b.S (glycogen synthase kinase 3 beta S homeolog): marker via orthology, IEA based on GSK3B (Hsa)
- pappa.L (pappalysin 1 L homeolog): marker via orthology, IEA based on PAPPA (Hsa)
- pappa.S (pappalysin 1 S homeolog): marker via orthology, IEA based on PAPPA (Hsa)
- postn.L (periostin, osteoblast specific factor L homeolog): marker via orthology, IEA based on POSTN (Hsa)
- postn.S (periostin, osteoblast specific factor S homeolog): marker via orthology, IEA based on POSTN (Hsa)
- thbs2.L (thrombospondin 2 L homeolog): implicated via orthology, IEA based on THBS2 (Hsa)
- thbs2.S (thrombospondin 2 S homeolog): implicated via orthology, IEA based on THBS2 (Hsa)

Identifier: DOID:90
Synonyms: degenerative intervertebral disc; degenerative intervertebral disk; Disc Degeneration; Disc Degradation; Disk Degeneration; Disk Degradation
Parent terms: is a bone deterioration disease
